box C/D sno(s)RNA binding
Homo sapiens, Gene Ontology annotations

Binding to a box C/D small nucleolar RNA.

Identifier: GO:0034512
Parent terms: is a snoRNA binding
Aspect: molecular function
Evidence codes: IDA direct assay; IEA electronic annotation

Genes annotated directly (1):
- SNU13 (small nuclear ribonucleoprotein 13): enables, IDA PMID:11081632; IEA
